Gene set: TG(20:2n6/20:3n6/20:3n6)
Species: Homo sapiens
Database: Harmonizome dataset HMDB Metabolites of Enzymes
Link: http://www.hmdb.ca/metabolites/HMDB53499
Set type: metabolite
Association: protein-metabolite associations by manual literature curation
Measurement: association by literature curation

Genes (34):
- APOA1 (apolipoprotein A1)
- APOA4 (apolipoprotein A4)
- APOA5 (apolipoprotein A5)
- APOB (apolipoprotein B)
- APOC3 (apolipoprotein C3)
- APOE (apolipoprotein E)
- CD36 (CD36 molecule (CD36 blood group))
- CEL (carboxyl ester lipase)
- CES1 (carboxylesterase 1)
- CETP (cholesteryl ester transfer protein)
- CPT1A (carnitine palmitoyltransferase 1A)
- CPT1B (carnitine palmitoyltransferase 1B)
- CPT2 (carnitine palmitoyltransferase 2)
- DGAT1 (diacylglycerol O-acyltransferase 1)
- DGAT2 (diacylglycerol O-acyltransferase 2)
- LIPA (lipase A, lysosomal acid type)
- LIPC (lipase C, hepatic type)
- LIPE (lipase E, hormone sensitive type)
- LIPF (lipase F, gastric type)
- LIPG (lipase G, endothelial type)
- LPL (lipoprotein lipase)
- MGLL (monoglyceride lipase)
- MOGAT1 (monoacylglycerol O-acyltransferase 1)
- MOGAT2 (monoacylglycerol O-acyltransferase 2)
- MOGAT3 (monoacylglycerol O-acyltransferase 3)
- MTTP (microsomal triglyceride transfer protein)
- P4HB (prolyl 4-hydroxylase subunit beta)
- PLB1 (phospholipase B1)
- PNLIP (pancreatic lipase)
- PNLIPRP1 (pancreatic lipase related protein 1)
- PNLIPRP2 (pancreatic lipase related protein 2 (gene/pseudogene))
- PNPLA3 (patatin like domain 3, 1-acylglycerol-3-phosphate O-acyltransferase)
- PNPLA4 (patatin like domain 4, phospholipase and triacylglycerol lipase)
- SLC27A1 (solute carrier family 27 member 1)
